# myeloid progenitor cell

Organism: Homo sapiens
Source: Harmonizome dataset TISSUES Experimental Tissue Protein Expression Evidence Scores
Set type: tissue
Association: protein-tissue associations by integrating evidence from experimental studies
Measurement: association by data aggregation

One of the two stem cells derived from hematopoietic stem cells, the other being the lymphoid progenitor cell. Derived from these myeloid progenitor cells are the erythroid progenitor cells and the myeloid cells. (BRENDA Tissue and Enzyme Source Ontology, BTO_0004730)

Genes (262):
DDI1, NRIP1, MACF1, AHNAK, MYH9, DYNC1H1, CLTC, NHERF4, NUMA1, TMSB4XP8, TMSB4X, VCL, FLNA, NCF1, EEA1, ATP5F1A, EIF3E, LTA4H, PTPRC, GPI, ATP5PB, ARHGDIB, EEF2, ARPC2, SMC3,
MNDA, EIF3L, ANXA1, ANXA5, TALDO1, TKT, SRP14, PGAM1, HLA-DPB1, SH3BGRL3, MYL6, GABARAP, RHOA, RPLP2, FGL2, IER2, RBFOX2, RPL30, COTL1, NUP210L, RPL37, C1orf35, RPLP1, RPL27A, LGALS1,
PFDN5, KIF23, RPS3A, S100A4, EIF1, S100A8, S100A9, CD74, RPL39, CEBPD, TGFBI, MYD88, GRN, TSC22D3, RPL32, RPL34, LGALS3, CAP1, PGAM4, SPTAN1, SELL, RPS27A, GPX1, LAMTOR1, CST3,
NFKBIA, RPL10A, TRIR, FAU, A2M, SLC25A6, USP48, RPS6, TYROBP, TPT1, DUSP1, SRGN, RPL23, RPL27, RPL24, RPL28, RPS8, RPS9, TSPO, PLEKHA7, SAT1, RPS11, RPS13, RPL36A, RPS7,
TMA7, LAPTM5, RPL41, RPS15A, CD14, JUND, RPS16, RPS15, RPS14, RPL19, RPL11, RPL17, RPL14, HLA-DRA, SGK1, CD48, VIM, RPS18, RPS19, JUNB, CLIC1, RPL5, RPL4, RPL6, RPL9,
RPL8, OAZ1, SNX32, COX6A1, DIAPH1, RPS29, RPS28, ITM2B, KLF2, NOP53, TXNIP, PSAP, B2M, CEBPB, CSTA, PLBD1, S100A12, S100A10, S100A11, FTH1, RACK1, RPS21, RPS23, NCOA4, YBX1,
IFI30, RGS2, ACTN1, SPATA17, HLA-DMB, RPL18A, RPL17P9, BTG1, CALM2, UBA52, CTSS, LYZ, RPS25, RPS24, HCK, ANP32B, EFHD2, FOS, RPL37A, DOCK2, PDAP1, RSF1, ITGB2, CFH, H3-5,
UBB, FCN1, UBC, PFN1, CHCHD2P9, TMSB10, DDX5, PRAM1, TOMM7, EIF3F, EIF3A, ALDH2, CMTM6, BRI3, H3-3A, LONP1, DDAH2, ZFP36, EEF1B2, ATP5F1E, ATP6V0D1, HK1, VCP, UBR4, SPTB,
FGB, GPD2, TPP2, UGGT2, GTF2H4, UGGT1, STIP1, HSP90AA1, NBEAL2, DCTN1, MYO18A, COPA, FGA, HSP90B1, ALB, ENPP1, P4HB, ACLY, PDIA4, EHD1, CCT3, ARHGAP45, WDR1, SPTBN4, UNC13D,
IRF7, PSPC1, SPTBN2, SPTA1, VWF, WDFY3, MMRN1, NBEAL1, WDR44, PYGL, WNT8B, ANK1, F5, UBE2O, CASS4, SYTL4, UTRN, CNGB1, VPS13A, LRRC57, DAAM2, PIEZO2, TAF1B, ZNF559, DAAM1,
CCDC181, CFAP36, YARS1, LTF, ZSCAN12, KIF16B, CREM, PYGB, CREB1, NEXN, TMC1, SLC12A1
